Organism: Homo sapiens
Source: Harmonizome dataset HMDB Metabolites of Enzymes
Set type: metabolite
Association: protein-metabolite associations by manual literature curation
Measurement: association by literature curation

Genes (34):
APOA1, APOA4, APOA5, APOB, APOC3, APOE, CD36, CEL, CES1, CETP, CPT1A, CPT1B, CPT2, DGAT1, DGAT2, LIPA, LIPC, LIPE, LIPF, LIPG, LPL, MGLL, MOGAT1, MOGAT2, MOGAT3,
MTTP, P4HB, PLB1, PNLIP, PNLIPRP1, PNLIPRP2, PNPLA3, PNPLA4, SLC27A1

Gene list: TG(18:1(9Z)/14:1(9Z)/20:4(8Z,11Z,14Z,17Z))
Link: http://www.hmdb.ca/metabolites/HMDB49856
